Organism: Bos taurus
Source: Gene Ontology annotations
Aspect: biological process
Evidence codes: IBA biological aspect of ancestor; IEA electronic annotation

Genes annotated directly (2):
- NECTIN2 (nectin cell adhesion molecule 2): involved in, IBA; IEA
- CD226 (CD226 molecule): involved in, IEA

Further genes annotated to more specific terms (13):
- HMCES (5-hydroxymethylcytosine binding, ES cell specific)
- IL4 (interleukin 4)
- KMT5B (lysine methyltransferase 5B)
- KMT5C (lysine methyltransferase 5C)
- MAD2L2 (mitotic arrest deficient 2 like 2)
- MSH2 (mutS homolog 2)
- PMS2 (PMS1 homolog 2, mismatch repair system component)
- RIF1 (replication timing regulatory factor 1)
- SHLD1 (shieldin complex subunit 1)
- TFRC (transferrin receptor)
- TGFB1 (transforming growth factor beta 1)
- TNFSF13 (TNF superfamily member 13)
- TP53BP1 (tumor protein p53 binding protein 1)

GO term: positive regulation of immunoglobulin mediated immune response
Any process that activates or increases the frequency, rate, or extent of an immunoglobulin mediated immune response.
Identifier: GO:0002891
Synonyms: up regulation of immunoglobulin mediated immune response; up-regulation of immunoglobulin mediated immune response; upregulation of immunoglobulin mediated immune response
Parent terms: is a positive regulation of B cell mediated immunity; is a regulation of immunoglobulin mediated immune response
Regulates: positively regulates immunoglobulin mediated immune response
Child terms with annotated genes: positive regulation of isotype switching (13)
